borate transmembrane transport
Rattus norvegicus, Gene Ontology annotations

The process in which borate is transported across a membrane. Borate is the anion (BO3)3-; boron is a group 13 element, with properties which are borderline between metals and non-metals.

Identifier: GO:0035445
Synonyms: borate membrane transport
Parent terms: is a borate transport; is a transmembrane transport
Aspect: biological process
Evidence codes: IEA electronic annotation

Genes annotated directly (1):
- Slc4a11 (solute carrier family 4 member 11): involved in, IEA
